Compound: PD228674
Species: Homo sapiens
Database: Probes & Drugs

Targets (4):
- HPGD (15-hydroxyprostaglandin dehydrogenase): biochemical pActivity 4.55
- SMN1 (survival of motor neuron 1, telomeric): biochemical pActivity 6.75
- GAA (alpha glucosidase): biochemical pActivity 4.6
- RORC (RAR related orphan receptor C): biochemical pActivity 4.65
